microRNA set: mitochondrial matrix (GO:0005759) (part 1 of 2)
Species: Homo sapiens
Database: miEAA, GO Annotations indirect mature

microRNAs (1853):
hsa-miR-548w, hsa-miR-6823-5p, hsa-miR-490-3p, hsa-miR-4648, hsa-miR-27a-5p, hsa-miR-3944-5p, hsa-miR-378a-3p, hsa-let-7a-2-3p, hsa-miR-1193, hsa-miR-548j-5p, hsa-miR-4699-5p, hsa-miR-3147, hsa-miR-10b-3p, hsa-miR-4796-5p, hsa-miR-98-5p, hsa-miR-4505, hsa-miR-637, hsa-miR-4279, hsa-miR-548as-5p, hsa-miR-5591-5p, hsa-miR-3122, hsa-miR-4712-3p, hsa-miR-4743-3p, hsa-miR-5589-5p, hsa-miR-194-3p,
hsa-miR-6881-3p, hsa-miR-6855-3p, hsa-miR-486-5p, hsa-miR-7160-5p, hsa-miR-548g-3p, hsa-miR-4303, hsa-miR-1289, hsa-miR-2681-5p, hsa-miR-944, hsa-miR-4764-5p, hsa-miR-4678, hsa-miR-1303, hsa-miR-6767-3p, hsa-miR-609, hsa-miR-662, hsa-miR-4677-5p, hsa-miR-3614-5p, hsa-miR-101-5p, hsa-miR-363-5p, hsa-miR-6766-5p, hsa-miR-629-3p, hsa-miR-1237-5p, hsa-miR-623, hsa-miR-138-2-3p, hsa-miR-7854-3p,
hsa-miR-199b-3p, hsa-miR-5682, hsa-miR-4711-3p, hsa-miR-668-3p, hsa-miR-520g-3p, hsa-miR-4257, hsa-miR-514a-5p, hsa-miR-552-5p, hsa-miR-5690, hsa-miR-4640-3p, hsa-miR-3115, hsa-miR-6753-5p, hsa-miR-2278, hsa-miR-324-3p, hsa-miR-4763-5p, hsa-miR-146b-5p, hsa-miR-6817-3p, hsa-miR-148b-3p, hsa-miR-199a-3p, hsa-miR-544b, hsa-miR-4684-3p, hsa-miR-3199, hsa-miR-6837-5p, hsa-miR-3161, hsa-miR-891a-3p,
hsa-miR-6503-5p, hsa-miR-6890-3p, hsa-miR-4769-3p, hsa-miR-4494, hsa-miR-4750-3p, hsa-miR-8054, hsa-miR-616-5p, hsa-miR-4478, hsa-miR-1250-3p, hsa-miR-6720-3p, hsa-miR-5192, hsa-miR-4281, hsa-miR-6083, hsa-miR-30c-5p, hsa-miR-5585-5p, hsa-miR-6893-3p, hsa-miR-4455, hsa-miR-509-5p, hsa-miR-103a-2-5p, hsa-miR-27b-3p, hsa-miR-6857-5p, hsa-miR-548t-5p, hsa-miR-6796-5p, hsa-miR-432-3p, hsa-miR-6739-5p,
hsa-miR-6842-5p, hsa-miR-4447, hsa-miR-3974, hsa-miR-532-3p, hsa-miR-6747-5p, hsa-miR-339-5p, hsa-miR-342-3p, hsa-miR-6857-3p, hsa-miR-6815-3p, hsa-miR-1267, hsa-miR-4632-5p, hsa-miR-182-3p, hsa-miR-661, hsa-miR-6827-3p, hsa-miR-6839-5p, hsa-miR-6872-3p, hsa-miR-548z, hsa-miR-1972, hsa-miR-3688-5p, hsa-miR-6515-5p, hsa-miR-4500, hsa-miR-548a-3p, hsa-miR-423-3p, hsa-miR-1296-5p, hsa-miR-6746-5p,
hsa-miR-495-3p, hsa-miR-548an, hsa-miR-3679-5p, hsa-miR-4793-3p, hsa-miR-8076, hsa-miR-4779, hsa-miR-5590-3p, hsa-miR-8073, hsa-miR-221-5p, hsa-miR-30e-3p, hsa-miR-326, hsa-miR-367-3p, hsa-miR-4635, hsa-miR-4436b-5p, hsa-miR-6864-3p, hsa-miR-2116-3p, hsa-miR-4526, hsa-miR-30a-3p, hsa-let-7f-5p, hsa-miR-5585-3p, hsa-miR-199b-5p, hsa-miR-324-5p, hsa-miR-99a-5p, hsa-miR-5701, hsa-miR-8062,
hsa-miR-759, hsa-miR-140-5p, hsa-miR-939-3p, hsa-miR-1264, hsa-miR-17-5p, hsa-miR-4521, hsa-miR-8071, hsa-miR-6865-3p, hsa-miR-6821-3p, hsa-miR-8055, hsa-miR-3193, hsa-miR-3612, hsa-miR-4676-5p, hsa-miR-302b-3p, hsa-miR-498-5p, hsa-miR-219b-3p, hsa-miR-1324, hsa-miR-4742-5p, hsa-miR-452-5p, hsa-miR-1253, hsa-miR-5002-5p, hsa-miR-5010-3p, hsa-miR-6780a-3p, hsa-miR-3179, hsa-miR-222-5p,
hsa-miR-562, hsa-miR-3065-5p, hsa-miR-3609, hsa-miR-663b, hsa-miR-7156-3p, hsa-miR-5588-5p, hsa-miR-744-3p, hsa-miR-1283, hsa-miR-2053, hsa-miR-524-5p, hsa-miR-147a, hsa-miR-887-3p, hsa-miR-4540, hsa-miR-8075, hsa-miR-760, hsa-miR-106a-5p, hsa-miR-190a-3p, hsa-miR-27a-3p, hsa-miR-548y, hsa-miR-5194, hsa-miR-6758-5p, hsa-miR-499a-3p, hsa-miR-942-5p, hsa-miR-5197-3p, hsa-miR-1911-3p,
hsa-miR-6769b-3p, hsa-miR-4727-5p, hsa-miR-6779-3p, hsa-miR-5787, hsa-miR-1228-3p, hsa-miR-1237-3p, hsa-miR-4642, hsa-miR-374c-5p, hsa-miR-1587, hsa-miR-1295b-3p, hsa-miR-6762-3p, hsa-miR-6871-3p, hsa-miR-653-5p, hsa-miR-583, hsa-miR-3713, hsa-miR-6849-5p, hsa-miR-186-3p, hsa-miR-138-5p, hsa-miR-6780b-5p, hsa-miR-1277-5p, hsa-miR-4474-5p, hsa-miR-6873-3p, hsa-miR-1179, hsa-miR-592, hsa-miR-4716-3p,
hsa-miR-4703-5p, hsa-miR-219a-1-3p, hsa-miR-655-3p, hsa-miR-633, hsa-miR-502-3p, hsa-miR-4712-5p, hsa-miR-548x-3p, hsa-miR-601, hsa-miR-6125, hsa-miR-5092, hsa-miR-20b-3p, hsa-miR-1224-5p, hsa-miR-6127, hsa-miR-4638-5p, hsa-miR-4790-3p, hsa-miR-6763-5p, hsa-miR-1270, hsa-miR-548bb-3p, hsa-miR-299-3p, hsa-miR-3646, hsa-miR-8064, hsa-miR-6802-5p, hsa-miR-5009-3p, hsa-miR-3650, hsa-miR-539-5p,
hsa-miR-2276-3p, hsa-miR-523-5p, hsa-miR-508-5p, hsa-miR-1229-5p, hsa-miR-25-5p, hsa-miR-6748-3p, hsa-miR-4433a-5p, hsa-miR-6753-3p, hsa-miR-1271-3p, hsa-miR-153-5p, hsa-miR-4422, hsa-miR-466, hsa-miR-6508-3p, hsa-miR-3686, hsa-miR-1228-5p, hsa-miR-526b-5p, hsa-miR-4297, hsa-miR-7-5p, hsa-miR-425-3p, hsa-miR-550b-2-5p, hsa-miR-4437, hsa-miR-378j, hsa-miR-3714, hsa-miR-4295, hsa-miR-4477a,
hsa-miR-3619-5p, hsa-miR-670-3p, hsa-miR-548j-3p, hsa-miR-4714-5p, hsa-miR-4490, hsa-miR-6861-3p, hsa-miR-1180-3p, hsa-miR-8056, hsa-miR-4725-3p, hsa-miR-4271, hsa-miR-548am-5p, hsa-miR-155-3p, hsa-miR-6515-3p, hsa-miR-6816-3p, hsa-miR-338-3p, hsa-miR-4458, hsa-miR-146a-5p, hsa-miR-892c-5p, hsa-miR-3159, hsa-miR-6836-3p, hsa-miR-512-5p, hsa-miR-3157-3p, hsa-miR-3188, hsa-miR-6760-3p, hsa-miR-1914-5p,
hsa-miR-4784, hsa-miR-4256, hsa-miR-602, hsa-miR-4639-3p, hsa-miR-6734-5p, hsa-miR-379-5p, hsa-miR-660-5p, hsa-miR-3118, hsa-miR-6509-3p, hsa-miR-548e-5p, hsa-miR-15b-5p, hsa-miR-4780, hsa-miR-3125, hsa-miR-6508-5p, hsa-miR-30e-5p, hsa-miR-3184-5p, hsa-miR-377-3p, hsa-miR-454-3p, hsa-miR-4726-3p, hsa-miR-5011-3p, hsa-miR-6812-5p, hsa-miR-664b-3p, hsa-miR-3126-3p, hsa-miR-548ad-5p, hsa-miR-4775,
hsa-miR-593-5p, hsa-miR-6808-3p, hsa-miR-6871-5p, hsa-miR-1909-5p, hsa-miR-5688, hsa-miR-1539, hsa-miR-8079, hsa-miR-1262, hsa-miR-892c-3p, hsa-miR-376b-5p, hsa-miR-6733-5p, hsa-miR-330-5p, hsa-miR-363-3p, hsa-miR-548ay-5p, hsa-miR-660-3p, hsa-miR-603, hsa-miR-6870-5p, hsa-miR-7515, hsa-miR-657, hsa-miR-92a-3p, hsa-miR-377-5p, hsa-miR-4287, hsa-miR-2115-5p, hsa-miR-6506-5p, hsa-miR-548at-5p,
hsa-miR-1282, hsa-miR-1260b, hsa-miR-6879-5p, hsa-miR-4802-3p, hsa-miR-337-3p, hsa-miR-3666, hsa-miR-6819-5p, hsa-miR-128-3p, hsa-miR-221-3p, hsa-miR-5582-3p, hsa-miR-7155-5p, hsa-miR-6825-5p, hsa-miR-192-3p, hsa-miR-493-5p, hsa-miR-211-3p, hsa-miR-6852-3p, hsa-miR-2114-5p, hsa-miR-6859-5p, hsa-miR-550a-3-5p, hsa-miR-2681-3p, hsa-miR-30d-5p, hsa-miR-4273, hsa-miR-182-5p, hsa-miR-6778-3p, hsa-miR-6732-3p,
hsa-miR-4789-5p, hsa-miR-4516, hsa-miR-4736, hsa-miR-4282, hsa-miR-4777-5p, hsa-miR-4513, hsa-miR-3191-5p, hsa-miR-3127-3p, hsa-miR-5586-5p, hsa-miR-19b-2-5p, hsa-miR-4290, hsa-miR-4306, hsa-miR-5683, hsa-miR-5702, hsa-miR-302f, hsa-miR-4517, hsa-miR-3064-3p, hsa-miR-200a-5p, hsa-miR-6878-3p, hsa-miR-4765, hsa-miR-1244, hsa-miR-200b-3p, hsa-miR-8063, hsa-miR-548bb-5p, hsa-let-7c-5p,
hsa-miR-7155-3p, hsa-miR-6807-5p, hsa-miR-4687-5p, hsa-miR-4443, hsa-miR-7113-3p, hsa-miR-6165, hsa-miR-5093, hsa-miR-208a-5p, hsa-miR-6894-3p, hsa-miR-4289, hsa-miR-297, hsa-miR-3192-5p, hsa-miR-8053, hsa-miR-7114-5p, hsa-miR-4481, hsa-miR-532-5p, hsa-miR-3155a, hsa-miR-373-5p, hsa-miR-6785-5p, hsa-miR-548ae-5p, hsa-miR-624-3p, hsa-miR-1305, hsa-miR-629-5p, hsa-miR-5704, hsa-miR-520d-3p,
hsa-miR-621, hsa-miR-6504-5p, hsa-miR-3619-3p, hsa-miR-3153, hsa-miR-1307-3p, hsa-miR-223-5p, hsa-miR-6828-5p, hsa-miR-3169, hsa-miR-1285-3p, hsa-miR-431-5p, hsa-miR-331-5p, hsa-miR-148a-5p, hsa-miR-6729-5p, hsa-miR-331-3p, hsa-miR-4693-3p, hsa-miR-1287-5p, hsa-miR-300, hsa-miR-6509-5p, hsa-miR-5588-3p, hsa-miR-6507-3p, hsa-miR-19b-3p, hsa-miR-211-5p, hsa-miR-5680, hsa-miR-614, hsa-miR-6514-5p,
hsa-miR-758-3p, hsa-miR-6838-5p, hsa-miR-376c-5p, hsa-miR-3928-3p, hsa-miR-4680-5p, hsa-miR-3149, hsa-miR-2052, hsa-miR-500b-5p, hsa-let-7b-5p, hsa-miR-4253, hsa-miR-6771-5p, hsa-miR-411-5p, hsa-miR-4682, hsa-miR-4782-5p, hsa-miR-2467-3p, hsa-miR-33a-5p, hsa-let-7c-3p, hsa-miR-491-5p, hsa-miR-483-3p, hsa-miR-3934-5p, hsa-miR-5581-5p, hsa-miR-6722-5p, hsa-miR-4674, hsa-miR-619-5p, hsa-miR-5707,
hsa-miR-98-3p, hsa-miR-545-3p, hsa-miR-4722-3p, hsa-miR-541-3p, hsa-miR-4495, hsa-miR-101-3p, hsa-miR-1249-5p, hsa-miR-4277, hsa-miR-6864-5p, hsa-miR-576-3p, hsa-miR-212-5p, hsa-miR-3678-3p, hsa-miR-3074-5p, hsa-miR-369-3p, hsa-miR-4676-3p, hsa-miR-6771-3p, hsa-miR-4698, hsa-miR-215-3p, hsa-miR-4662a-5p, hsa-miR-92a-2-5p, hsa-miR-151a-3p, hsa-miR-606, hsa-miR-6735-3p, hsa-miR-4739, hsa-miR-7162-3p,
hsa-miR-548am-3p, hsa-miR-518f-5p, hsa-miR-527, hsa-miR-4330, hsa-miR-548ar-5p, hsa-miR-4762-3p, hsa-miR-4451, hsa-miR-4646-3p, hsa-miR-3200-3p, hsa-miR-6752-3p, hsa-miR-4774-3p, hsa-miR-6512-3p, hsa-miR-122-5p, hsa-miR-181c-5p, hsa-miR-5008-5p, hsa-miR-544a, hsa-miR-7156-5p, hsa-miR-6499-3p, hsa-miR-15b-3p, hsa-miR-4650-5p, hsa-miR-6883-5p, hsa-miR-7161-3p, hsa-miR-6895-5p, hsa-let-7g-3p, hsa-miR-372-5p,
hsa-miR-6867-5p, hsa-miR-6799-5p, hsa-miR-4728-5p, hsa-miR-6839-3p, hsa-miR-92b-3p, hsa-miR-21-5p, hsa-miR-3665, hsa-miR-6132, hsa-miR-6129, hsa-miR-6803-5p, hsa-miR-4251, hsa-miR-510-5p, hsa-miR-6794-3p, hsa-miR-519d-3p, hsa-miR-876-3p, hsa-miR-126-3p, hsa-miR-372-3p, hsa-miR-921, hsa-miR-548ar-3p, hsa-miR-4482-3p, hsa-miR-3174, hsa-miR-4667-5p, hsa-miR-4468, hsa-miR-4783-3p, hsa-miR-32-3p,
hsa-miR-4664-5p, hsa-miR-4529-3p, hsa-miR-885-5p, hsa-miR-18a-3p, hsa-miR-507, hsa-miR-550a-5p, hsa-miR-769-3p, hsa-miR-362-3p, hsa-miR-5006-3p, hsa-miR-548ay-3p, hsa-miR-548x-5p, hsa-miR-7152-5p, hsa-miR-3064-5p, hsa-miR-3529-3p, hsa-miR-124-3p, hsa-miR-34a-3p, hsa-miR-5189-5p, hsa-miR-5685, hsa-miR-202-5p, hsa-miR-1302, hsa-miR-155-5p, hsa-miR-3689d, hsa-miR-4314, hsa-miR-298, hsa-miR-129-2-3p,
hsa-miR-4649-5p, hsa-miR-3166, hsa-miR-149-5p, hsa-miR-6822-3p, hsa-miR-6868-3p, hsa-miR-450b-3p, hsa-miR-23b-3p, hsa-miR-7705, hsa-miR-134-3p, hsa-miR-6772-5p, hsa-miR-32-5p, hsa-miR-7977, hsa-miR-6888-5p, hsa-miR-548g-5p, hsa-miR-4320, hsa-miR-6792-5p, hsa-miR-761, hsa-miR-371a-5p, hsa-miR-3529-5p, hsa-miR-557, hsa-miR-8067, hsa-miR-613, hsa-miR-4709-3p, hsa-miR-302a-3p, hsa-miR-183-5p,
hsa-miR-30b-3p, hsa-miR-409-3p, hsa-miR-4666a-5p, hsa-miR-5589-3p, hsa-miR-514b-3p, hsa-miR-522-5p, hsa-miR-362-5p, hsa-miR-4430, hsa-miR-6776-5p, hsa-miR-210-3p, hsa-miR-548f-5p, hsa-miR-5571-5p, hsa-miR-6130, hsa-miR-3940-3p, hsa-miR-376a-5p, hsa-miR-4302, hsa-miR-4694-5p, hsa-miR-6760-5p, hsa-miR-1204, hsa-miR-7154-3p, hsa-miR-6815-5p, hsa-miR-4723-5p, hsa-miR-6715b-5p, hsa-miR-1306-5p, hsa-miR-130a-5p,
hsa-miR-3674, hsa-miR-548aq-5p, hsa-miR-1297, hsa-miR-3689b-3p, hsa-miR-335-3p, hsa-miR-323a-3p, hsa-miR-6847-3p, hsa-miR-4511, hsa-miR-6801-3p, hsa-miR-1208, hsa-miR-5699-3p, hsa-miR-6772-3p, hsa-miR-215-5p, hsa-miR-30b-5p, hsa-miR-6073, hsa-miR-4671-5p, hsa-miR-6831-5p, hsa-miR-205-3p, hsa-miR-3165, hsa-miR-16-5p, hsa-miR-3613-3p, hsa-miR-519b-3p, hsa-miR-4774-5p, hsa-miR-3152-3p, hsa-miR-548b-5p,
hsa-miR-1910-5p, hsa-miR-6816-5p, hsa-miR-548n, hsa-miR-8061, hsa-miR-3180-3p, hsa-miR-4666b, hsa-let-7d-3p, hsa-miR-339-3p, hsa-let-7i-5p, hsa-miR-188-3p, hsa-miR-625-5p, hsa-miR-5681b, hsa-miR-25-3p, hsa-miR-3136-5p, hsa-miR-4465, hsa-miR-6765-3p, hsa-miR-4280, hsa-miR-4464, hsa-miR-574-5p, hsa-miR-6717-5p, hsa-miR-4717-3p, hsa-miR-151b, hsa-miR-4644, hsa-miR-541-5p, hsa-miR-4732-5p,
hsa-miR-4436b-3p, hsa-miR-4755-3p, hsa-miR-519e-5p, hsa-miR-556-5p, hsa-miR-196a-5p, hsa-miR-766-3p, hsa-miR-6131, hsa-let-7e-5p, hsa-miR-3659, hsa-miR-4773, hsa-miR-95-3p, hsa-miR-3942-3p, hsa-miR-552-3p, hsa-miR-1304-5p, hsa-miR-568, hsa-miR-6134, hsa-miR-382-5p, hsa-miR-4728-3p, hsa-miR-3173-3p, hsa-miR-1247-3p, hsa-miR-4647, hsa-miR-632, hsa-miR-548az-5p, hsa-miR-328-5p, hsa-miR-4694-3p,
hsa-miR-7107-3p, hsa-miR-6891-5p, hsa-miR-6806-3p, hsa-miR-1205, hsa-miR-4441, hsa-miR-365b-5p, hsa-miR-370-3p, hsa-miR-506-3p, hsa-miR-335-5p, hsa-miR-4645-5p, hsa-miR-3617-5p, hsa-miR-6821-5p, hsa-miR-6820-5p, hsa-miR-4753-5p, hsa-miR-4309, hsa-miR-302d-5p, hsa-miR-675-5p, hsa-miR-4770, hsa-miR-3154, hsa-miR-7976, hsa-miR-4528, hsa-miR-7157-5p, hsa-miR-1273h-3p, hsa-miR-1224-3p, hsa-miR-6079,
hsa-miR-1248, hsa-miR-205-5p, hsa-miR-6748-5p, hsa-miR-4485-5p, hsa-miR-638, hsa-miR-6744-3p, hsa-miR-513a-5p, hsa-miR-146a-3p, hsa-miR-7106-3p, hsa-miR-3662, hsa-miR-548at-3p, hsa-miR-125a-3p, hsa-miR-4772-3p, hsa-miR-575, hsa-miR-6789-5p, hsa-miR-204-3p, hsa-miR-4745-5p, hsa-miR-7151-5p, hsa-miR-6758-3p, hsa-miR-3144-3p, hsa-miR-4695-3p, hsa-miR-144-3p, hsa-miR-887-5p, hsa-miR-3922-3p, hsa-miR-34b-3p,
hsa-miR-5087, hsa-miR-8070, hsa-miR-877-3p, hsa-miR-4715-3p, hsa-miR-6831-3p, hsa-miR-6783-3p, hsa-miR-6768-5p, hsa-miR-6778-5p, hsa-miR-15a-3p, hsa-miR-138-1-3p, hsa-miR-6088, hsa-miR-548c-5p, hsa-miR-4298, hsa-miR-888-5p, hsa-miR-4522, hsa-miR-340-5p, hsa-miR-6720-5p, hsa-miR-365a-5p, hsa-miR-522-3p, hsa-miR-1278, hsa-miR-935, hsa-miR-423-5p, hsa-miR-488-3p, hsa-miR-548ak, hsa-miR-129-5p,
hsa-miR-920, hsa-miR-8081, hsa-miR-520d-5p, hsa-miR-3173-5p, hsa-miR-608, hsa-miR-6884-5p, hsa-miR-4269, hsa-miR-1914-3p, hsa-miR-7849-3p, hsa-miR-874-5p, hsa-miR-202-3p, hsa-miR-6721-5p, hsa-miR-3182, hsa-miR-512-3p, hsa-miR-3919, hsa-miR-370-5p, hsa-miR-510-3p, hsa-miR-4520-3p, hsa-miR-194-5p, hsa-miR-3622b-5p, hsa-miR-4434, hsa-miR-6737-5p, hsa-miR-3925-3p, hsa-miR-4467, hsa-miR-103a-3p,
hsa-miR-518d-5p, hsa-miR-107, hsa-miR-519a-3p, hsa-miR-5187-5p, hsa-miR-513c-3p, hsa-miR-8060, hsa-miR-4436a, hsa-miR-6069, hsa-miR-139-3p, hsa-miR-494-5p, hsa-miR-19a-5p, hsa-miR-181a-5p, hsa-miR-1322, hsa-miR-6090, hsa-miR-4684-5p, hsa-miR-301a-3p, hsa-miR-548h-5p, hsa-miR-617, hsa-miR-3160-5p, hsa-miR-302a-5p, hsa-miR-4797-5p, hsa-miR-8057, hsa-miR-922, hsa-miR-6833-5p, hsa-miR-33a-3p,
hsa-miR-4662a-3p, hsa-miR-548d-3p, hsa-miR-1236-3p, hsa-miR-3130-3p, hsa-miR-4326, hsa-miR-3150b-3p, hsa-miR-6736-5p, hsa-miR-4270, hsa-miR-6128, hsa-miR-204-5p, hsa-miR-3658, hsa-miR-1251-3p, hsa-miR-612, hsa-miR-195-5p, hsa-miR-4762-5p, hsa-miR-548ah-5p, hsa-miR-4466, hsa-miR-4752, hsa-miR-191-3p, hsa-miR-4742-3p, hsa-miR-210-5p, hsa-miR-6788-5p, hsa-miR-6743-5p, hsa-miR-328-3p, hsa-miR-4729,
hsa-miR-634, hsa-miR-224-5p, hsa-miR-5580-3p, hsa-miR-4747-3p, hsa-miR-6780a-5p, hsa-miR-3615, hsa-miR-8065, hsa-miR-3140-3p, hsa-miR-6727-3p, hsa-miR-105-5p, hsa-miR-924, hsa-miR-1184, hsa-miR-519c-5p, hsa-miR-3976, hsa-miR-23c, hsa-miR-1468-3p, hsa-miR-494-3p, hsa-miR-103b, hsa-miR-3682-5p, hsa-miR-1185-5p, hsa-miR-383-5p, hsa-miR-6782-3p, hsa-miR-6738-3p, hsa-miR-4768-5p, hsa-miR-582-3p,
hsa-miR-5197-5p, hsa-miR-3679-3p, hsa-miR-4760-3p, hsa-miR-7153-3p, hsa-miR-1827, hsa-miR-4524a-3p, hsa-miR-181b-5p, hsa-miR-1245b-3p, hsa-miR-770-5p, hsa-miR-6794-5p, hsa-miR-4689, hsa-miR-1910-3p, hsa-miR-6769a-5p, hsa-miR-6848-5p, hsa-miR-8052, hsa-miR-181a-2-3p, hsa-miR-564, hsa-miR-7154-5p, hsa-miR-4703-3p, hsa-miR-6759-3p, hsa-miR-3129-3p, hsa-miR-4524b-3p, hsa-miR-655-5p, hsa-miR-6787-3p, hsa-miR-4705,
hsa-miR-646, hsa-miR-627-3p, hsa-miR-548m, hsa-miR-7108-5p, hsa-miR-519b-5p, hsa-miR-29a-3p, hsa-miR-548b-3p, hsa-miR-6875-3p, hsa-miR-3907, hsa-miR-5007-3p, hsa-miR-515-5p, hsa-miR-93-3p, hsa-miR-151a-5p, hsa-miR-3180-5p, hsa-miR-7107-5p, hsa-miR-29b-3p, hsa-miR-4536-3p, hsa-miR-217-5p, hsa-miR-3916, hsa-miR-193a-5p, hsa-miR-6861-5p, hsa-miR-212-3p, hsa-miR-4758-3p, hsa-miR-7159-3p, hsa-miR-3668,
hsa-miR-361-5p, hsa-miR-676-5p, hsa-miR-3123, hsa-miR-548e-3p, hsa-miR-140-3p, hsa-miR-4707-3p, hsa-miR-1976, hsa-miR-4713-5p, hsa-miR-4710, hsa-miR-4476, hsa-miR-642a-3p, hsa-miR-10a-3p, hsa-miR-6736-3p, hsa-miR-548ac, hsa-miR-500a-3p, hsa-miR-100-3p, hsa-miR-6880-3p, hsa-miR-148b-5p, hsa-miR-6796-3p, hsa-miR-665, hsa-miR-1273h-5p, hsa-miR-6783-5p, hsa-miR-6810-3p, hsa-miR-671-5p, hsa-miR-5681a
